# Atg8-family ligase activity

Organism: Dictyostelium discoideum
Source: Gene Ontology annotations
Aspect: molecular function
Evidence codes: IBA biological aspect of ancestor; ISS sequence or structural similarity

Catalysis of the covalent attachment of the ubiquitin-like protein Atg8 family modifier to phosphatidylethanolamine or phosphatidylserine on a membrane.

Genes annotated directly (3):
- atg5 (autophagy protein 5): contributes to, IBA
- atg12 (autophagy protein 12): contributes to, IBA
- tipD (autophagy protein 16): enables, ISS

Identifier: GO:0019776
Synonyms: APG8 ligase activity; Atg8-like ligase activity
Parent terms: is a ubiquitin-like protein ligase activity
